GYG2 (Homo sapiens): relations recorded in curated interaction databases

GYG2 interacts with AGL (BioGRID) [PMID 33961781]; ALDH6A1 (BioGRID) [PMID 26344197]; AMY1A (BioGRID) [PMID 33961781]; AMY1B (BioGRID) [PMID 33961781]; AMY1C (BioGRID) [PMID 33961781]; AMY2A (BioGRID) [PMID 33961781]; APP (BioGRID) [PMID 21832049]; DACH2 (IntAct/BioGRID) [PMID 28514442, 33961781]; FOS (BioGRID) [PMID 33961781]; GPRASP2 (BioGRID) [PMID 33961781]; GYG1 (IntAct/BioGRID/HPRD) [PMID 9857012, 28514442, 33961781, 35271311]; GYS1 (IntAct/BioGRID/HPRD) [PMID 9346895, 16189514, 28514442, 33961781, 35271311]; GYS2 (BioGRID) [PMID 21988832, 33961781]; IKBKG (IntAct/BioGRID) [PMID 20098747]; KSR2 (BioGRID) [PMID 33961781]; NONO (IntAct/BioGRID) [PMID 28514442, 33961781]; OSCP1 (IntAct/BioGRID) [PMID 28514442, 33961781]; OSTC (IntAct/BioGRID) [PMID 28514442]; PHKA2 (BioGRID) [PMID 33961781]; PPP1R3F (BioGRID) [PMID 33961781]; PYGB (BioGRID) [PMID 33961781]; RAE1 (IntAct/BioGRID) [PMID 28514442, 33961781]; RXRG (BioGRID) [PMID 33961781]; SIRT5 (IntAct/BioGRID) [PMID 28514442, 33961781]; SLC16A10 (IntAct/BioGRID) [PMID 28514442, 33961781].
GYG2 interacts with SLC25A24 (IntAct/BioGRID) [PMID 28514442, 33961781]; SMYD3 (BioGRID) [PMID 33961781]; STBD1 (IntAct/BioGRID) [PMID 26186194, 28514442, 33961781]; TNFRSF10A (BioGRID) [PMID 33961781]; UBB (BioGRID) [PMID 33961781]; WDR54 (IntAct/BioGRID) [PMID 28514442, 33961781].